WP501 GPCRs Class C Metabotropic glutamate pheromone
Homo sapiens, miEAA, miRWalk Pathways mature

microRNAs (8):
hsa-miR-124-3p hsa-miR-135b-5p hsa-miR-26b-5p hsa-miR-30a-5p hsa-mir-31 hsa-miR-31-5p hsa-miR-335-5p hsa-miR-34a-5p
